GO term: superoxide dismutase activity
Species: Pseudomonas aeruginosa PAO1
Database: Gene Ontology annotations
Description: Catalysis of the reaction: 2 superoxide + 2 H+ = O2 + H2O2.
Identifier: GO:0004784
Synonyms: superoxide:superoxide oxidoreductase activity
Parent terms: is a antioxidant activity; is a oxidoreductase activity, acting on superoxide radicals as acceptor
Aspect: molecular function
Evidence codes: EXP inferred from experiment; IBA biological aspect of ancestor; IDA direct assay; IEA electronic annotation

Genes annotated directly (2):
- sodA: enables, IDA PMID:8244935; EXP PMID:8806672; IEA; IBA
- sodB (superoxide dismutase): enables, EXP PMID:8244935; EXP PMID:8806672; IEA
